Organism: Schizosaccharomyces pombe
Source: PomBase single-locus phenotype annotations

Genes whose perturbation gives this phenotype (2):
- pmd1 (leptomycin transmembrane transporter Pmd1): pmd1delta (deletion, cell growth assay) PMID:21340088
- bfr1 (plasma membrane brefeldin A efflux transporter Bfr1): bfr1delta (deletion, cell growth assay) PMID:21340088

Phenotype: sensitive to myriocin during vegetative growth
A phenotype observed in the vegetative growth phase of the life cycle in which cells show increased sensitivity to myriocin. Cells stop growing (and may die) at a concentration of myriocin that allows wild type cells to grow.
Identifier: FYPO:0003359
Synonyms: hypersensitive to myriocin during vegetative growth
Parent terms: is a increased sensitivity to chemical during vegetative growth
